# mitochondrial envelope

Organism: Danio rerio
Source: Gene Ontology annotations
Aspect: cellular component
Further genes annotated only to more specific terms: 354
Evidence codes: IEA electronic annotation

The double lipid bilayer enclosing the mitochondrion and separating its contents from the cell cytoplasm; includes the intermembrane space.

Genes annotated directly: located in, IEA (8):
- cox5bb (cytochrome c oxidase subunit 5Bb)
- bnip4 (BCL2 interacting protein 4)
- bnip3 (BCL2 interacting protein 3)
- sdhda (succinate dehydrogenase complex, subunit D, integral membrane protein a)
- timm8a (translocase of inner mitochondrial membrane 8 homolog A (yeast))
- sdhdb (succinate dehydrogenase complex, subunit D, integral membrane protein b)
- timm10b (translocase of inner mitochondrial membrane 10 homolog B (yeast))
- tomm20b (translocase of outer mitochondrial membrane 20b)

Identifier: GO:0005740
Parent terms: is a organelle envelope; part of mitochondrion
Child terms with annotated genes: mitochondrial intermembrane space (38); mitochondrial membrane (345)
